HP_ABNORMAL_METABOLISM
Homo sapiens, MSigDB 2026.2.Hs, Human Phenotype Ontology

Abnormal metabolism. An abnormality in the function of the chemical reactions related to processes including conversion of food to enter, synthesis of proteins, lipids, nucleic acids, and carbohydrates, or the elimination of waste products. []

Exact source: HP:0032245

Members (76):
MAN2B2, STT3A, SRD5A3, COG8, UGGT1, DDOST, CUBN, SLC30A10, ALG8, MMP1, DPM2, DPM1, COG6, VMA22, ATP6V1A, ATP6V0A2, DPM3, AMN, B4GALT1, DPAGT1, RFT1, DHRSX, GORAB, COL7A1, CAMLG,
GALNT2, MAGT1, ALG9, SLC46A1, SLC35A2, CBLIF, ALG1, CBS, ALG11, VMA12, COG5, CAD, ALG3, SLC37A4, TAT, KHK, COG1, STT3B, SAR1B, SSR4, PGM1, GALM, ALG12, SLC39A8, PMM2,
SLC2A2, EDEM3, ALG13, CYP7B1, ALG2, PGM2L1, ERCC2, ALDOB, MPDU1, DOLK, ATP6AP2, ALG6, GET4, AGA, MAN1B1, MGAT2, ATP6V1E1, COG7, COG3, ERCC3, ATP6AP1, COG4, ERCC4, MPI, COG2,
ERCC5
